methylmalonic aciduria and homocystinuria type cblC
Mus musculus, Rat Genome Database disease ontology annotations

A methylmalonic acidemia that has material basis in deficiency in synthesis of both AdoCbl and MeCbl (cblC) and is characterized by decreased levels of the coenzymes adenosylcobalamin (AdoCbl) and methylcobalamin (MeCbl), which results in decreased activity of the respective enzymes methylmalonyl-CoA mutase.

Identifier: DOID:0050715
Synonyms: cobalamin C deficiency; COBALAMIN C DISEASE; cobalamin-C methylmalonic acidemia and homocystinuria; MAHCC; methylmalonic acidemia and homocystinuria, cblC type; methylmalonic aciduria and homocystinuria, vitamin B12-responsive
Parent terms: is a vitamin B12 deficiency; is a digenic disease; is a Methylmalonic Aciduria and Homocystinuria
Evidence codes: IAGP association of genotype and phenotype; ISO sequence orthology

Genes annotated directly (4):
- Prdx1 (peroxiredoxin 1): ISO from OMIM; ISO from ClinVar PMID:28492532
- Mmachc (methylmalonic aciduria cblC type, with homocystinuria): IAGP from MouseDO; ISO from OMIM; ISO from ClinVar PMID:0157807
- Abcd4 (ATP-binding cassette, sub-family D member 4): ISO from ClinVar PMID:22922874
- Thap11 (THAP domain containing 11): IAGP from MouseDO
